positive regulation of cell cycle G2/M phase transition
Homo sapiens, Harmonizome dataset GO Biological Process Annotations 2025

Any process that activates or increases the frequency, rate or extent of cell cycle G2/M phase transition. (Gene Ontology, GO_1902751)

Link: http://amigo.geneontology.org/amigo/term/GO:1902751
Set type: biological process
Association: gene-biological process associations from curated gene annotations
Measurement: association by literature curation

Genes (24):
- ATAD5 (ATPase family AAA domain containing 5)
- BRD4 (bromodomain containing 4)
- CCNB1 (cyclin B1)
- CCND1 (cyclin D1)
- CDC25A (cell division cycle 25A)
- CDC25B (cell division cycle 25B)
- CDC25C (cell division cycle 25C)
- CDC7 (cell division cycle 7)
- CDK1 (cyclin dependent kinase 1)
- CDK4 (cyclin dependent kinase 4)
- DBF4B (DBF4B-CDC7 kinase regulatory subunit)
- DTL (denticleless E3 ubiquitin protein ligase adapter)
- DYRK3 (dual specificity tyrosine phosphorylation regulated kinase 3)
- FBXO5 (F-box protein 5)
- NPM1 (nucleophosmin 1)
- PHOX2B (paired like homeobox 2B)
- RAB11A (RAB11A, member RAS oncogene family)
- RAD51B (RAD51 paralog B)
- RAD51C (RAD51 paralog C)
- RCC2 (regulator of chromosome condensation 2)
- RRM1 (ribonucleotide reductase catalytic subunit M1)
- RRM2B (ribonucleotide reductase regulatory TP53 inducible subunit M2B)
- STOX1 (storkhead box 1)
- VPS4B (vacuolar protein sorting 4 homolog B)
